Lung V2 (HLCA)-ann Finest level-Neuroendocrine
Homo sapiens, Enrichr library Azimuth 2023

Set type: marker genes of a cell type
Resource: https://azimuth.hubmapconsortium.org/

Genes (9):
TFF3, CD24, HIGD1A, NAXE, PHGR1, CLDN3, BEX3, SEC11C, SCG5
